TDA9 (Tda9p)
Saccharomyces cerevisiae, TFLink, small- and large-scale evidence

Targets (194):
ADE1, ADE13, ADE17, ADH3, AGA1, AGA2, AGP1, AKR1, ALD3, ALD4, ALD6, ARD1, ARG80, ARN2, ASK1, ATF1, ATF2, BAR1, BAT2, BCH2, CAF130, CAR1, CCC2, CIT2, CLN1,
COT1, CRP1, CTF19, CUP1-1, CUP1-2, CWP2, CYB5, DAN1, DAN4, DCP1, DFR1, DIC1, EAR1, ECL1, ELF1, ELO1, EMP47, ENB1, ERG25, ERG26, ERG27, ERG28, ERG3, ERG4, ERG5,
ERJ5, ESBP6, ETT1, FIT2, FIT3, FKH1, FRE3, FRE8, FTH1, FTR1, FUN26, FUS1, GAS1, GAS3, GAT2, GDH3, GIM5, GMH1, GND1, GND2, GOS1, GPP2, GPX2, GRE2, GYP8,
HEM13, HES1, HIS3, HMO1, HMX1, HNT2, IDH1, IRC15, KDX1, KIN3, KIN4, KRR1, LSM1, MAK32, MCH5, MDY2, MET16, MIG3, MLC1, MLP1, MSA1, MSS1, MTR10, NAT1, NCE103,
NET1, NMT1, NRG1, OCH1, OPY1, PAC10, PAU7, PCL1, PCL5, PDR17, PDR5, PHD1, PHM6, PHO11, PHO12, PHO5, PHO8, PHO89, PLB2, PUT1, PYC1, RHO2, RHO5, RIB4, RNH203,
RPA34, RPL13B, RPL15B, RPL19A, RPL19B, RPL24B, RPL31A, RPL36B, RPL8B, RPL9B, RPS1B, RPS4A, RPS5, RPS7B, RUB1, SAM4, SCP1, SCT1, SCW10, SFK1, SGA1, SHM2, SIT1, SMB1, SMF1,
SOL3, SPL2, SRN2, SSA1, STE2, SUR2, SUT2, SVS1, SWI1, SWI5, TAF12, TAF8, TAF9, TAL1, TDA9, TEC1, TFB2, TIF11, TIF34, TIM50, TIP1, TIP20, TIR2, TIS11, TMS1,
TNA1, TOS6, TPO2, TSA1, TSC10, UGP1, URA4, VMA8, VPS17, VTC3, WTM2, YAP1, YOX1, YPT10, YPT6, YRA2, YSR3, ZEO1, ZWF1
